# Lens Opacities

Organism: Homo sapiens
Source: DisGeNET, all sources
Class: Finding

Score 0.3 or more (24):
- ALDH3A1 (aldehyde dehydrogenase 3 family member A1)
- AKR1B1 (aldo-keto reductase family 1 member B)
- ATM (ATM serine/threonine kinase)
- ATP2B1 (ATPase plasma membrane Ca2+ transporting 1)
- COL2A1 (collagen type II alpha 1 chain)
- CRYAA (crystallin alpha A)
- CRYAB (crystallin alpha B)
- CRYBB1 (crystallin beta B1)
- CRYGC (crystallin gamma C)
- CRYGD (crystallin gamma D)
- CRYGS (crystallin gamma S)
- ERCC6 (ERCC excision repair 6, chromatin remodeling factor)
- GALK1 (galactokinase 1)
- GJA8 (gap junction protein alpha 8)
- LIM2 (lens intrinsic membrane protein 2)
- MIP (major intrinsic protein of lens fiber)
- PAX6 (paired box 6)
- PITX3 (paired like homeodomain 3)
- VIM (vimentin)
- SLC4A4 (solute carrier family 4 member 4)
- SLC33A1 (solute carrier family 33 member 1)
- TDRD7 (tudor domain containing 7)
- NDRG2 (NDRG family member 2)
- MIR221 (microRNA 221)

UMLS: C1510497
